Organism: Danio rerio
Source: Alliance of Genome Resources disease annotations
Evidence codes: IEA electronic annotation

Associated genes (64):
- pax2b (paired box 2b): marker via orthology, IEA based on PAX2 (Hsa), Pax2 (Rno)
- mthfr (methylenetetrahydrofolate reductase (NAD(P)H)): implicated via orthology, IEA based on MTHFR (Hsa)
- jupa (junction plakoglobin a): marker via orthology, IEA based on JUP (Hsa)
- bmp7b (bone morphogenetic protein 7b): marker via orthology, IEA based on Bmp7 (Rno)
- cdkn1bb (cyclin dependent kinase inhibitor 1Bb): marker via orthology, IEA based on CDKN1B (Hsa)
- igf1rb (insulin like growth factor 1b receptor): implicated via orthology, IEA based on IGF1R (Hsa)
- stat1a (signal transducer and activator of transcription 1a): marker via orthology, IEA based on STAT1 (Hsa)
- ptgs2b (prostaglandin-endoperoxide synthase 2b): marker via orthology, IEA based on PTGS2 (Hsa)
- wt1b (WT1 transcription factor b): implicated via orthology, IEA based on WT1 (Hsa)
- myca (MYC proto-oncogene, bHLH transcription factor a): marker via orthology, IEA based on MYC (Hsa)
- cdk4 (cyclin dependent kinase 4): marker via orthology, IEA based on CDK4 (Hsa)
- ptgs2a (prostaglandin-endoperoxide synthase 2a): marker via orthology, IEA based on PTGS2 (Hsa)
- cxcr2 (C-X-C motif chemokine receptor 2): marker via orthology, IEA based on CXCR2 (Hsa)
- jupb (junction plakoglobin b): marker via orthology, IEA based on JUP (Hsa)
- slc2a1a (solute carrier family 2 member 1a): marker via orthology, IEA based on SLC2A1 (Hsa)
- slc2a1b (solute carrier family 2 member 1b): marker via orthology, IEA based on SLC2A1 (Hsa)
- wt1a (WT1 transcription factor a): implicated via orthology, IEA based on WT1 (Hsa)
- igf2r (insulin like growth factor 2 receptor): implicated via orthology, IEA based on IGF2R (Hsa)
- wif1 (wnt inhibitory factor 1): marker via orthology, IEA based on WIF1 (Hsa)
- erbb2 (erb-b2 receptor tyrosine kinase 2): marker via orthology, IEA based on ERBB2 (Hsa)
- pak1 (p21 protein (Cdc42/Rac)-activated kinase 1): marker via orthology, IEA based on PAK1 (Hsa)
- fzd7b (frizzled class receptor 7b): marker via orthology, IEA based on FZD7 (Hsa)
- six1a (SIX homeobox 1a): implicated via orthology, IEA based on SIX1 (Hsa)
- cd44b (CD44 molecule (IN blood group) b): marker via orthology, IEA based on CD44 (Hsa)
- ctnnb2 (catenin, beta 2): implicated via orthology, IEA based on CTNNB1 (Hsa)
- stat1b (signal transducer and activator of transcription 1b): marker via orthology, IEA based on STAT1 (Hsa)
- flt1 (fms related receptor tyrosine kinase 1): marker via orthology, IEA based on FLT1 (Hsa)
- ccnd2b (cyclin D2, b): marker via orthology, IEA based on CCND2 (Hsa)
- pcna (proliferating cell nuclear antigen): marker via orthology, IEA based on PCNA (Hsa)
- top2a (DNA topoisomerase II alpha): marker via orthology, IEA based on TOP2A (Hsa)
- lin28aa (lin-28 RNA binding posttranscriptional regulator Aa): implicated via orthology, IEA based on Lin28a (Mmu)
- fzd7a (frizzled class receptor 7a): marker via orthology, IEA based on FZD7 (Hsa)
- kita (KIT proto-oncogene, receptor tyrosine kinase a): marker via orthology, IEA based on KIT (Hsa)
- cdkn2 (cyclin dependent kinase inhibitor 2): marker via orthology, IEA based on CDKN2A (Hsa)
- six1b (SIX homeobox 1b): implicated via orthology, IEA based on SIX1 (Hsa)
- mycb (MYC proto-oncogene, bHLH transcription factor b): marker via orthology, IEA based on MYC (Hsa)
- gpc3 (glypican 3): implicated via orthology, IEA based on GPC3 (Hsa)
- dis3l2 (DIS3 like 3'-5' exoribonuclease 2): implicated via orthology, IEA based on DIS3L2 (Hsa)
- ctnnb1 (catenin beta 1): implicated via orthology, IEA based on CTNNB1 (Hsa)
- serpinf1 (serpin peptidase inhibitor, clade F (alpha-2 antiplasmin, pigment epithelium derived factor), member 1): marker via orthology, IEA based on SERPINF1 (Hsa)
- hif1aa (hypoxia inducible factor 1 subunit alpha a): marker via orthology, IEA based on HIF1A (Hsa)
- vhl (von Hippel-Lindau tumor suppressor): marker via orthology, IEA based on Vhl (Rno)
- pax2a (paired box 2a): marker via orthology, IEA based on PAX2 (Hsa), Pax2 (Rno)
- rest (RE1-silencing transcription factor): implicated via orthology, IEA based on REST (Hsa)
- cdkn1ba (cyclin dependent kinase inhibitor 1Ba): marker via orthology, IEA based on CDKN1B (Hsa)
- timp4.1 (TIMP metallopeptidase inhibitor 4, tandem duplicate 1): implicated via orthology, IEA based on TIMP4 (Hsa)
- brca2 (BRCA2 DNA repair associated): implicated via orthology, IEA based on BRCA2 (Hsa)
- tp73 (tumor protein p73): implicated via orthology, IEA based on TP73 (Hsa)
- cd44a (CD44 molecule (IN blood group) a): marker via orthology, IEA based on CD44 (Hsa)
- igf1ra (insulin like growth factor 1a receptor): implicated via orthology, IEA based on IGF1R (Hsa)
- timp4.3 (TIMP metallopeptidase inhibitor 4, tandem duplicate 3): implicated via orthology, IEA based on TIMP4 (Hsa)
- abcb4 (ATP binding cassette subfamily B member 4): marker via orthology, IEA based on ABCB1 (Hsa)
- dicer1 (dicer 1, ribonuclease III): implicated via orthology, IEA based on DICER1 (Hsa)
- bcl2l1 (BCL2 like 1): marker via orthology, IEA based on BCL2L1 (Hsa)
- vhll (von Hippel-Lindau tumor suppressor like): marker via orthology, IEA based on Vhl (Rno)
- timp4.2 (TIMP metallopeptidase inhibitor 4, tandem duplicate 2): implicated via orthology, IEA based on TIMP4 (Hsa)
- lin28ab (lin-28 RNA binding posttranscriptional regulator Ab): implicated via orthology, IEA based on Lin28a (Mmu)
- kitb (KIT proto-oncogene, receptor tyrosine kinase b): marker via orthology, IEA based on KIT (Hsa)
- stat3 (signal transducer and activator of transcription 3 (acute-phase response factor)): marker via orthology, IEA based on STAT3 (Hsa)
- hif1ab (hypoxia inducible factor 1 subunit alpha b): marker via orthology, IEA based on HIF1A (Hsa)
- tert (telomerase reverse transcriptase): marker via orthology, IEA based on TERT (Hsa)
- pou6f2 (POU class 6 homeobox 2): implicated via orthology, IEA based on POU6F2 (Hsa)
- ccnd2a (cyclin D2, a): marker via orthology, IEA based on CCND2 (Hsa)
- vegfc (vascular endothelial growth factor c): marker via orthology, IEA based on VEGFC (Hsa)

Further genes annotated to more specific terms (14):
suz12b bmi1b suz12a vegfab pax6b six2b six2a sall1a tek sall1b bmi1a ezh2 vegfaa pax6a

Disease: nephroblastoma
A kidney cancer that affects the kidneys and typically occuring in children.
Identifier: DOID:2154
Synonyms: bilateral Wilms tumor; childhood renal Wilms' cancer; nephroblastomas; renal Wilms tumor; Wilm's tumor; Wilms tumor
Parent terms: is a kidney cancer; is a Complex and Mixed Neoplasms; is a Hereditary Neoplastic Syndromes
Child terms with annotated genes: Perlman syndrome (1); WAGR syndrome (2); Denys-Drash syndrome (2); renal Wilms' tumor (16)
